Organism: Homo sapiens
Source: miEAA, miRPathDB WikiPathways mature

microRNAs (13):
hsa-miR-324-3p, hsa-miR-125a-5p, hsa-miR-140-5p, hsa-miR-874-3p, hsa-miR-145-5p, hsa-miR-324-5p, hsa-miR-223-3p, hsa-miR-149-5p, hsa-miR-675-5p, hsa-miR-9-3p, hsa-miR-9-5p, hsa-miR-6818-5p, hsa-miR-34a-5p

microRNA set: Initiation of transcription and translation elongation at the HIV-1 LTR
